# RP11-20I20.2

Organism: Homo sapiens
Source: miEAA, NPInter mature

microRNAs (1):
- hsa-miR-106a-3p
